Gene list: Squamous Cell Carcinoma Of Pharynx
Species: Homo sapiens
Database: Harmonizome dataset DisGeNET Gene-Disease Associations
Link: https://www.disgenet.org/browser/0/1/0/C1319317
Set type: disease
Association: gene-disease associations curated from genetic association studies
Measurement: genetic association by data aggregation from genome-wide association and other genetic association studies

Genes (13):
ADH1B, GSTM3, BCL2, USP22, IL6, PKD2, IL4, TNF, EGFR, TP53, ALDH2, AATF, CDKN2A
